Compounds and their targets, DGIdb
Organism: Homo sapiens

(S)-PINACIDIL: CYP1A2 (DTC); CYP3A4 (DTC)
P-1075: CYP1A2 (DTC); CYP3A4 (DTC)
TCMDC-124571: CYP1A2 (DTC); CYP3A4 (DTC); CYP2C19 (DTC)
NCI-13239: CYP1A2 (DTC); CYP3A4 (DTC); CYP2D6 (DTC)
CORYNANTHINE: CYP1A2 (DTC); EHMT2 (DTC); CYP2D6 (DTC)
PARBENDAZOLE: CYP1A2 (DTC); GMNN (DTC); AR (DTC)
ZARDAVERINE: CYP1A2 (DTC); HPGD (DTC); CYP2C19 (DTC)
NIRIDAZOLE: CYP1A2 (DTC); HSD17B10 (DTC)
BENZO[DE]ISOCHROMEN-1(3H)-ONE: CYP1A2 (DTC); HSD17B10 (DTC)
CIS-2,4,3',5'-TETRAMETHOXYSTILBENE: CYP1A2 (DTC); HSD17B10 (DTC); CYP3A4 (DTC)
GR 113808: CYP1A2 (DTC); HTR4 (inhibitor; GuideToPharmacology)
5-METHOXYTRYPTAMINE: CYP1A2 (DTC); KDM4A (DTC)
BUTYLPARABEN: CYP1A2 (DTC); NFE2L2 (DTC); CYP2C19 (DTC)
GNF-PF-3149: CYP1A2 (DTC); NPC1 (DTC); RAB9A (DTC)
PROPARACAINE: CYP1A2 (DTC); SCN10A (TEND, TTD, TdgClinicalTrial)
(S)-ONDANSETRON: CYP1A2 (DTC); SLC5A7 (DTC)
NSC-176327: CYP1A2 (DTC); STAT6 (DTC)
(Z)-PIPLARTINE: CYP1A2 (DTC); TP53 (DTC)
ETIOCHOLANOLONE: CYP1A2 (NCI)
PREP-001: CYP1A2 (NCI)
HYDRAZINE: CYP1A2 (NCI)
PROPYLENE GLYCOL: CYP1A2 (NCI)
O6-BENZYLGUANINE: CYP1A2 (NCI); CYP2B6 (NCI)
desmethyl olanzapine: CYP1A2 (PharmGKB)
5H78PF: CYP1A2 (inhibitor; GuideToPharmacology)
5H3'FPE: CYP1A2 (inhibitor; GuideToPharmacology); CYP1A1 (inhibitor; GuideToPharmacology); CYP1B1 (inhibitor; GuideToPharmacology)
2'H,4H-[2,8'-BICHROMEN]-4-ONE: CYP1B1 (DTC)
2'H,4H-[2,5'-BICHROMEN]-4-ONE: CYP1B1 (DTC)
2'H,4H-[2,6'-BICHROMEN]-4-ONE: CYP1B1 (DTC)
4-hydroxyestradiol: CYP1B1 (PharmGKB)
PINOCEMBRIN: CYP1B1 (TTD)
ZYC300: CYP1B1 (TdgClinicalTrial)
2,3',4,5'-TETRAMETHOXYSTILBENE: CYP1B1 (inhibitor; GuideToPharmacology)
CTA018: CYP24A1 (TdgClinicalTrial)
CTA091: CYP24A1 (inhibitor; GuideToPharmacology); CYP27A1 (inhibitor; GuideToPharmacology); CYP27B1 (inhibitor; GuideToPharmacology)
COMPOUND 5 [PMID: 21838328]: CYP26A1 (inhibitor; GuideToPharmacology)
R116010: CYP26A1 (inhibitor; GuideToPharmacology)
PHYTOSTEROLS: CYP27A1 (NCI)
CHOLESTYRAMINE RESIN: CYP27A1 (NCI); APOB (NCI); LDLR (NCI)
COMPOUND 4D [PMID: 20655626]: CYP27A1 (inhibitor; GuideToPharmacology); CYP24A1 (inhibitor; GuideToPharmacology)
